# PMC10345067-11523 2023 974 MOESM1 ESM.pdf-1-AKT3 AKT3

Organism: Homo sapiens
Source: Enrichr library Rummagene kinases
Set type: gene sets mined from supplementary tables of open-access papers
Resource: https://rummagene.com/

Genes (24):
ARAF, AMER1, ARFRP1, ALOX12B, ATR, BCOR, ATM, AURKA, ATRX, AURKB, BCL6, BCORL1, BAP1, AR, AXIN1, ASXL1, APC, BCL2L2, ARID1A, AXL, BARD1, ALK, BCL2L1, BCL2

Study: PMC10345067
